# regulation of phosphorylation of RNA polymerase II C-terminal domain (GO:1901407)

Organism: Drosophila melanogaster
Source: FlyEnrichr library GO Biological Process GeneRIF Predicted zscore
Set type: genes predicted for the term from their co-expression with genes already linked to it

Genes (13):
- CoRest (CoRest)
- asun (asunder)
- Chro (Chromator)
- nito (spenito)
- Cbp80 (cap binding protein 80)
- Prp19 (Pre-RNA processing factor 19)
- Prp40 (pre-mRNA processing factor 40)
- Hmr (Hybrid male rescue)
- hyx (hyrax)
- Caf1-55 (Chromatin assembly factor 1, p55 subunit)
- pzg (putzig)
- BubR1 (Bub1-related kinase)
- tgo (tango)
